Organism: Xenopus laevis
Source: Gene Ontology annotations
Aspect: biological process
Evidence codes: IEA electronic annotation; ISS sequence or structural similarity

Genes annotated directly (3):
- gltpd2.L (glycolipid transfer protein domain containing 2 L homeolog): acts upstream of or within, IEA
- cptp.L (ceramide-1-phosphate transfer protein L homeolog): acts upstream of or within, ISS; IEA
- gltpd2.S (glycolipid transfer protein domain containing 2 S homeolog): acts upstream of or within, IEA

GO term: negative regulation of interleukin-1 beta production
Any process that stops, prevents, or reduces the frequency, rate, or extent of interleukin-1 beta production.
Identifier: GO:0032691
Synonyms: down regulation of interleukin-1 beta production; down-regulation of interleukin-1 beta production; downregulation of interleukin-1 beta production; negative regulation of IL-1 beta production
Parent terms: is a regulation of interleukin-1 beta production; is a negative regulation of interleukin-1 production
Regulates: negatively regulates interleukin-1 beta production
